Organism: Homo sapiens
Source: Probes & Drugs

Targets (4):
- SCN8A (sodium voltage-gated channel alpha subunit 8): inhibitor; biochemical pActivity 6.85
- SCN5A (sodium voltage-gated channel alpha subunit 5): inhibitor; biochemical pActivity 6.76
- SCN1A (sodium voltage-gated channel alpha subunit 1): inhibitor; biochemical pActivity 6.96
- SCN2A (sodium voltage-gated channel alpha subunit 2): inhibitor; biochemical pActivity 6.76

Compound: relutrigine
